# trehalose-phosphatase activity

Organism: Schizosaccharomyces pombe
Source: Gene Ontology annotations
Aspect: molecular function
Evidence codes: IBA biological aspect of ancestor; IEA electronic annotation; IMP mutant phenotype; ISS sequence or structural similarity; NAS non-traceable author statement

Catalysis of the reaction: alpha,alpha-trehalose 6-phosphate + H2O = alpha,alpha-trehalose + phosphate.

Genes annotated directly (2):
- tpp1 (trehalose-6-phosphate phosphatase Tpp1): enables, IMP (happens during cellular response to heat; part of trehalose biosynthetic process) PMID:11004189; IEA; IBA
- tps2 (trehalose-phosphate synthase Tps2): enables, IEA; ISS; IBA

Complexes and other annotated entities (1):
- Trehalose-6-phosphate synthase/phosphatase complex: enables, NAS PMID:12153582

Identifier: GO:0004805
Synonyms: trehalose phosphatase activity
Parent terms: is a sugar-phosphatase activity
